Organism: Mus musculus
Source: Gene Ontology annotations
Aspect: biological process
Evidence codes: IEA electronic annotation

Genes annotated directly (1):
- Abcd1 (ATP-binding cassette, sub-family D member 1): involved in, IEA

Further genes annotated to more specific terms (2):
Slc25a47, Slc33a1

GO term: fatty-acyl-CoA transport
The directed movement of fatty acyl coenzyme A into, out of or within a cell, or between cells, by means of some agent such as a transporter or pore. Fatty acyl coenzyme A is an acyl group linked to 3'-phosphoadenosine-(5')diphospho(4')pantatheine (coenzyme A).
Identifier: GO:0015916
Synonyms: fatty acyl CoA transport; fatty acyl coenzyme A transport; fatty acyl-CoA transport
Parent terms: is a organophosphate ester transport; is a nucleobase-containing compound transport; is a thioester transport
Child terms with annotated genes: acetyl-CoA transport (2)
